Phenotype: absent tail
Species: Xenopus tropicalis
Database: Xenbase phenotype annotations
Description: Absence of tail.
Identifier: XPO:0103315
Synonyms: missing tail

Genes whose perturbation gives this phenotype (13):
- dctn2 (dynactin subunit 2): morpholino injection PMID:17112317
- acbd6 (acyl-CoA binding domain containing 6): morpholino injection PMID:17112317
- cers2 (ceramide synthase 2): morpholino injection PMID:17112317
- smad4 (SMAD family member 4): morpholino injection PMID:17112317
- tmem70 (transmembrane protein 70): morpholino injection PMID:17112317
- tbx3 (T-box 3): morpholino injection PMID:17112317
- hcfc1r1 (host cell factor C1 regulator 1): morpholino injection PMID:17112317
- rapgef5 (Rap guanine nucleotide exchange factor 5): mRNA injection PMID:32986719
- nodal1 (nodal homolog 1): morpholino injection PMID:17112317
- rad51 (RAD51 recombinase): morpholino injection PMID:17112317
- pard6b (par-6 family cell polarity regulator beta): morpholino injection PMID:17112317
- rb1 (retinoblastoma 1): morpholino injection PMID:17112317
- ubn2 (ubinuclein 2): morpholino injection PMID:17112317
